Organism: Danio rerio
Source: FishEnrichr library GO Biological Process GeneRIF
Set type: genes linked to the term through PubMed papers that mention both

Genes (10):
- spast (spastin)
- sema5a (sema domain, seven thrombospondin repeats (type 1 and type 1-like), transmembrane domain (TM) and short cytoplasmic domain, (semaphorin) 5A)
- lama1 (laminin subunit alpha 1)
- ldb1b (LIM domain binding 1b)
- cxcr4b (C-X-C motif chemokine receptor 4b)
- sema3d (sema domain, immunoglobulin domain (Ig), short basic domain, secreted, (semaphorin) 3D)
- kif1b (kinesin family member 1B)
- cxcl12a (C-X-C motif chemokine ligand 12a)
- pitpnaa (phosphatidylinositol transfer protein, alpha a)
- cntn2 (contactin 2)

Gene set: dendrite extension (GO:0097484)
